Cell type: Endothelial cells, Pituitary glands
Species: Mus musculus
Database: singleCellBase
Papers: Single-Cell RNA Sequencing Reveals Novel Markers of Male Pituitary Stem Cells and Hormone-Producing Cell Types
Tissue: Pituitary glands

Markers, PMID 30335147 (1):
- Pecam1 (platelet/endothelial cell adhesion molecule 1)
